Organism: Macaca mulatta
Source: Gene Ontology annotations
Aspect: biological process
Evidence codes: IEA electronic annotation

Genes annotated directly (1):
- NR3C1 (nuclear receptor subfamily 3 group C member 1): involved in, IEA

Further genes annotated to more specific terms (1):
- NEDD4 (NEDD4 E3 ubiquitin protein ligase)

GO term: nuclear receptor-mediated corticosteroid signaling pathway
A nuclear receptor-mediated signaling pathway initiated by a corticosteroid binding to an intracellular receptor of the nuclear receptor protein family, and ending with regulation of a downstream cellular process, e.g. transcription.
Identifier: GO:0031958
Synonyms: intracellular corticosteroid receptor signaling pathway
Parent terms: is a nuclear receptor-mediated steroid hormone signaling pathway
Child terms with annotated genes: nuclear receptor-mediated glucocorticoid signaling pathway (2)
